DNA N6-methyladenine demethylase activity
Drosophila melanogaster, Gene Ontology annotations

Catalysis of the reaction: 2-oxoglutarate + an N6-methyl-2'-deoxyadenosine in DNA + O2 = a 2'-deoxyadenosine in DNA + CO2 + formaldehyde + succinate.

Identifier: GO:0141131
Synonyms: DNA N(6)-methyladenine demethylase activity
Parent terms: is a 2-oxoglutarate-dependent dioxygenase activity; is a DNA demethylase activity
Aspect: molecular function
Evidence codes: EXP inferred from experiment; IDA direct assay; IEA electronic annotation; ISS sequence or structural similarity

Genes annotated directly (2):
- CG4036 (uncharacterized protein): enables, ISS
- Tet (Ten-Eleven Translocation (TET) family protein): enables, IDA (part of transposable element silencing; occurs in nucleus) PMID:25936838; EXP PMID:30078725; IEA
